# 19525979-SuppTable1

Organism: Homo sapiens
Source: Harmonizome dataset GeneSigDB Published Gene Signatures
Set type: PubMedID
Association: gene-PubMedID associations by PubMedID of publication reporting gene signature
Measurement: association by data aggregation

Genes (43):
SERPINB1, CRYBG1, LY6D, CD59, RPS9, RNH1, RPS4Y1, PLCD1, RHOA, HSPB8, UBL3, SORT1, KANK1, RAB25, PAX9, TRIM29, CD24P4, CAST, CWH43, EPS8L1, PDCD6IP, AQP3, TSPO, SERPINB13, PDLIM5,
EEF1B2P3, TRIM16L, ZNF185, HEBP2, PITX1, SERPINB3, CLTB, HSPB1, EMP1, KLK11, KAZN, MALL, QARS, LAMP1, ABLIM1, BLNK, VAMP8, CRIP2

Study: PMID:19525979
Link: http://genesigdb.org/genesigdb/signaturedetail.jsp?signatureId=19525979-SuppTable1
